Organism: Homo sapiens
Source: DisGeNET, all sources
Class: Congenital Abnormality

Score 0.1 to 0.3 (113):
- CHD7 (chromodomain helicase DNA binding protein 7)
- EYA1 (EYA transcriptional coactivator and phosphatase 1)
- KCNQ1 (potassium voltage-gated channel subfamily Q member 1)
- SALL1 (spalt like transcription factor 1)
- SIX1 (SIX homeobox 1)
- DACT1 (dishevelled binding antagonist of beta catenin 1)
- ANK1 (ankyrin 1)
- KIF1A (kinesin family member 1A)
- BRCA1 (BRCA1 DNA repair associated)
- BRCA2 (BRCA2 DNA repair associated)
- CD79A (CD79a molecule)
- CD79B (CD79b molecule)
- CHN1 (chimerin 1)
- CTH (cystathionine gamma-lyase)
- EDN1 (endothelin 1)
- ERCC4 (ERCC excision repair 4, endonuclease catalytic subunit)
- ERCC6 (ERCC excision repair 6, chromatin remodeling factor)
- ERF (ETS2 repressor factor)
- FANCA (FA complementation group A)
- FANCC (FA complementation group C)
- FANCD2 (FA complementation group D2)
- FANCE (FA complementation group E)
- FANCB (FA complementation group B)
- FANCF (FA complementation group F)
- FANCG (FA complementation group G)
- FGD1 (FYVE, RhoGEF and PH domain containing 1)
- FGFR3 (fibroblast growth factor receptor 3)
- FGFR2 (fibroblast growth factor receptor 2)
- GATA4 (GATA binding protein 4)
- GCK (glucokinase)
- GJA1 (gap junction protein alpha 1)
- GNAI3 (G protein subunit alpha i3)
- HGD (homogentisate 1,2-dioxygenase)
- IGHM (immunoglobulin heavy constant mu)
- IGLL1 (immunoglobulin lambda like polypeptide 1)
- INS (insulin)
- PDX1 (pancreatic and duodenal homeobox 1)
- KCNJ11 (potassium inwardly rectifying channel subfamily J member 11)
- KIT (KIT proto-oncogene, receptor tyrosine kinase)
- MMP2 (matrix metallopeptidase 2)
- SLC26A4 (solute carrier family 26 member 4)
- PEX1 (peroxisomal biogenesis factor 1)
- PEX6 (peroxisomal biogenesis factor 6)
- PEX10 (peroxisomal biogenesis factor 10)
- PEX12 (peroxisomal biogenesis factor 12)
- PEX13 (peroxisomal biogenesis factor 13)
- PEX14 (peroxisomal biogenesis factor 14)
- PIK3R1 (phosphoinositide-3-kinase regulatory subunit 1)
- PLCB4 (phospholipase C beta 4)
- PLG (plasminogen)
- PRRX1 (paired related homeobox 1)
- NECTIN1 (nectin cell adhesion molecule 1)
- PEX19 (peroxisomal biogenesis factor 19)
- PEX2 (peroxisomal biogenesis factor 2)
- PEX5 (peroxisomal biogenesis factor 5)
- RAD51 (RAD51 recombinase)
- RAD51C (RAD51 paralog C)
- SNAI2 (snail family transcriptional repressor 2)
- ABCC8 (ATP binding cassette subfamily C member 8)
- TBX1 (T-box transcription factor 1)
- TBCE (tubulin folding cofactor E)
- TCF3 (transcription factor 3)
- TNNI2 (troponin I2, fast skeletal type)
- TWIST1 (twist family bHLH transcription factor 1)
- XRCC2 (X-ray repair cross complementing 2)
- PXDN (peroxidasin)
- DGCR6 (DiGeorge syndrome critical region gene 6)
- ESS2 (ess-2 spliceosome associated protein)
- NAA10 (N-alpha-acetyltransferase 10, NatA catalytic subunit)
- PEX3 (peroxisomal biogenesis factor 3)
- TP63 (tumor protein p63)
- PEX11B (peroxisomal biogenesis factor 11 beta)
- ZNHIT3 (zinc finger HIT-type containing 3)
- PEX16 (peroxisomal biogenesis factor 16)
- PIGL (phosphatidylinositol glycan anchor biosynthesis class L)
- ADAMTS3 (ADAM metallopeptidase with thrombospondin type 1 motif 3)
- SEMA3E (semaphorin 3E)
- MAFB (MAF bZIP transcription factor B)
- DGCR2 (DiGeorge syndrome critical region gene 2)
- MAD2L2 (mitotic arrest deficient 2 like 2)
- POMT1 (protein O-mannosyltransferase 1)
- RAI1 (retinoic acid induced 1)
- MAPRE2 (microtubule associated protein RP/EB family member 2)
- POGZ (pogo transposable element derived with ZNF domain)
- ADNP (activity dependent neuroprotector homeobox)
- GRIP1 (glutamate receptor interacting protein 1)
- SIN3A (SIN3 transcription regulator family member A)
- UBE2T (ubiquitin conjugating enzyme E2 T)
- BLNK (B cell linker)
- VSX1 (visual system homeobox 1)
- DGCR8 (DGCR8 microprocessor complex subunit)
- BCOR (BCL6 corepressor)
- FANCL (FA complementation group L)
- RFWD3 (ring finger and WD repeat domain 3)
- FANCI (FA complementation group I)
- PEX26 (peroxisomal biogenesis factor 26)
- LRRC8A (leucine rich repeat containing 8 VRAC subunit A)
- ARID1B (AT-rich interaction domain 1B)
- FANCM (FA complementation group M)
- NOD2 (nucleotide binding oligomerization domain containing 2)
- FAT4 (FAT atypical cadherin 4)
- PALB2 (partner and localizer of BRCA2)
- FRAS1 (Fraser extracellular matrix complex subunit 1)
- BRIP1 (BRCA1 interacting DNA helicase 1)
- SLX4 (SLX4 structure-specific endonuclease subunit)
- COL25A1 (collagen type XXV alpha 1 chain)
- CCBE1 (collagen and calcium binding EGF domains 1)
- SIX5 (SIX homeobox 5)
- CEP120 (centrosomal protein 120)
- ESCO2 (establishment of sister chromatid cohesion N-acetyltransferase 2)
- ASXL1 (ASXL transcriptional regulator 1)
- TUBB (tubulin beta class I)
- FREM2 (FRAS1 related extracellular matrix 2)

Score below 0.1, mostly text-mined (24):
- POU3F4 (POU class 3 homeobox 4)
- GJB2 (gap junction protein beta 2)
- PTGDS (prostaglandin D2 synthase)
- FGF3 (fibroblast growth factor 3)
- KCNJ10 (potassium inwardly rectifying channel subfamily J member 10)
- MPZL2 (myelin protein zero like 2)
- ABR (ABR activator of RhoGEF and GTPase)
- ARSD (arylsulfatase D)
- CDKN1C (cyclin dependent kinase inhibitor 1C)
- CSF2 (colony stimulating factor 2)
- CTNNB1 (catenin beta 1)
- DYRK1A (dual specificity tyrosine phosphorylation regulated kinase 1A)
- FLI1 (Fli-1 proto-oncogene, ETS transcription factor)
- HMX1 (H6 family homeobox 1)
- HMX2 (H6 family homeobox 2)
- HOXA2 (homeobox A2)
- HOXB1 (homeobox B1)
- LAMC2 (laminin subunit gamma 2)
- MYO7A (myosin VIIA)
- TFAP2A (transcription factor AP-2 alpha)
- TP53 (tumor protein p53)
- GREB1L (GREB1 like retinoic acid receptor coactivator)
- TCHP (trichoplein keratin filament binding)
- HMX3 (H6 family homeobox 3)

Disease: Congenital ear anomaly NOS (disorder)
UMLS: C0266589
